SREBP-SCAP complex retention in endoplasmic reticulum
Gallus gallus, Gene Ontology annotations

Any process in which the SREBP-SCAP complex is maintained in the endoplasmic reticulum and prevented from moving elsewhere. The SREBP-SCAP complex is formed by the association of sterol regulatory element binding protein (SREBP) and SREBP-cleavage-activating protein (SCAP). In the absence of sterols, the SREBP-SCAP complex is packaged into COPII vesicles and travels to the Golgi apparatus to be processed. In the presence of sterols, the complex binds ER-resident proteins such as INSIG, which retain the complex in the ER.

Identifier: GO:0036316
Parent terms: is a maintenance of protein localization in endoplasmic reticulum; is a negative regulation of SREBP signaling pathway; part of cellular response to sterol
Aspect: biological process
Evidence codes: IBA biological aspect of ancestor; IEA electronic annotation; ISS sequence or structural similarity

Genes annotated directly (2):
- INSIG2 (insulin induced gene 2): involved in, IBA; IEA; ISS
- INSIG1 (insulin induced gene 1): involved in, IBA; IEA
